# Alexithymia

Organism: Homo sapiens
Source: Enrichr library Jensen DISEASES
Set type: genes associated with a disease
Resource: http://diseases.jensenlab.org/

Genes (12):
TP53AIP1, TMEM278, KCNK17, DRD2, PIR, AVEN, LTBP3, SRSF10, WNT10A, CCT7, CRLF1, SMOC1
